Organism: Danio rerio
Source: Gene Ontology annotations
Aspect: biological process
Evidence codes: IDA direct assay

Shown not to apply (1):
- fkbp4 (FKBP prolyl isomerase 4): acts upstream of or within, IDA PMID:31661769

Further genes annotated to more specific terms (1):
- tcf21 (transcription factor 21)

GO term: regulation of androgen receptor signaling pathway
Any process that modulates the rate, frequency, or extent of the androgen receptor signaling pathway.
Identifier: GO:0060765
Synonyms: regulation of androgen receptor signalling pathway
Parent terms: is a regulation of intracellular steroid hormone receptor signaling pathway
Regulates: regulates androgen receptor signaling pathway
Child terms with annotated genes: negative regulation of androgen receptor signaling pathway (1)
